# Hermansky-Pudlak syndrome 1

Organism: Danio rerio
Source: Alliance of Genome Resources disease annotations
Evidence codes: IEA electronic annotation

A Hermansky-Pudlak syndrome that has material basis in homozygous or compound heterozygous mutation in the HPS1 gene on chromosome 10q24.

Associated genes (3):
- hps1 (HPS1 biogenesis of lysosomal organelles complex 3 subunit 1): implicated via orthology, IEA based on HPS1 (Hsa), Hps1 (Mmu)
- rab27a (RAB27A, member RAS oncogene family): implicated via orthology, IEA based on Rab27a (Mmu)
- ap3d1 (adaptor related protein complex 3 subunit delta 1): implicated via orthology, IEA based on Ap3d1 (Mmu)

Identifier: DOID:0060539
Synonyms: albinism with hemorrhagic diathesis and pigmented reticuloendothelial cells; delta storage pool disease; HPS1; HPS1-RELATED CONDITION
Parent terms: is a Hermansky-Pudlak syndrome; is a Albinism
